Organism: Homo sapiens
Source: Harmonizome dataset HMDB Metabolites of Enzymes
Set type: metabolite
Association: protein-metabolite associations by manual literature curation
Measurement: association by literature curation

Genes (34):
- APOA1 (apolipoprotein A1)
- APOA4 (apolipoprotein A4)
- APOA5 (apolipoprotein A5)
- APOB (apolipoprotein B)
- APOC3 (apolipoprotein C3)
- APOE (apolipoprotein E)
- CD36 (CD36 molecule (CD36 blood group))
- CEL (carboxyl ester lipase)
- CES1 (carboxylesterase 1)
- CETP (cholesteryl ester transfer protein)
- CPT1A (carnitine palmitoyltransferase 1A)
- CPT1B (carnitine palmitoyltransferase 1B)
- CPT2 (carnitine palmitoyltransferase 2)
- DGAT1 (diacylglycerol O-acyltransferase 1)
- DGAT2 (diacylglycerol O-acyltransferase 2)
- LIPA (lipase A, lysosomal acid type)
- LIPC (lipase C, hepatic type)
- LIPE (lipase E, hormone sensitive type)
- LIPF (lipase F, gastric type)
- LIPG (lipase G, endothelial type)
- LPL (lipoprotein lipase)
- MGLL (monoglyceride lipase)
- MOGAT1 (monoacylglycerol O-acyltransferase 1)
- MOGAT2 (monoacylglycerol O-acyltransferase 2)
- MOGAT3 (monoacylglycerol O-acyltransferase 3)
- MTTP (microsomal triglyceride transfer protein)
- P4HB (prolyl 4-hydroxylase subunit beta)
- PLB1 (phospholipase B1)
- PNLIP (pancreatic lipase)
- PNLIPRP1 (pancreatic lipase related protein 1)
- PNLIPRP2 (pancreatic lipase related protein 2 (gene/pseudogene))
- PNPLA3 (patatin like domain 3, 1-acylglycerol-3-phosphate O-acyltransferase)
- PNPLA4 (patatin like domain 4, phospholipase and triacylglycerol lipase)
- SLC27A1 (solute carrier family 27 member 1)

Gene set: TG(22:5(4Z,7Z,10Z,13Z,16Z)/18:2(9Z,12Z)/22:5(7Z,10Z,13Z,16Z,19Z))
Link: http://www.hmdb.ca/metabolites/HMDB55034
